Organism: Homo sapiens
Source: Harmonizome dataset CCLE Cell Line Gene Mutation Profiles
Set type: cell line
Association: gene-cell line associations by mutation of gene in cell line
Measurement: gene mutation by hybrid capture sequencing

Genes (82):
LRP1B, MAP3K1, XPO5, WT1, TLX1, ILK, MAP3K5, BIRC6, AKAP9, MAP3K4, FASN, BRD2, SOX2, CNTN5, IL1R2, FGFR3, TP53, NCOA3, TAF15, RECQL4, FBN2, MYO3A, DFFB, MAPKAPK3, CHD1,
SERPINB1, ITPR2, CACNA1F, MAP3K14, PKHD1, NSD2, NOTCH4, GUCY2C, ADAM28, WIF1, WNK2, CYFIP1, MSH3, ADGRG4, ITK, RIF1, MAML3, UNC79, CXCL12, EWSR1, MSH6, TRPS1, MAML2, ACACA, TSC2,
CEP43, NR4A3, CLK3, PAK5, PPARG, CACNB2, PRKCA, PAX3, AKAP12, KLK7, NF1, HRAS, MGA, ITGA5, FBXW7, TTN, CARD10, NR1H2, MYLK, ALPK2, PTEN, NEK3, GRIA3, SPEG, ETV1,
ALPK1, VEGFC, COQ8A, NCAM1, OBSCN, ADAM17, PRKDC

Set: RPMI8402
Human T cell acute lymphoblastic leukemia cell line; established from the peripheral blood of a 16-year-old woman with acute lymphoblastic leukemia (ALL) in 1972. (BRENDA Tissue and Enzyme Source Ontology, BTO_0001880)
